Organism: Gallus gallus
Source: Gene Ontology annotations
Aspect: biological process
Evidence codes: IBA biological aspect of ancestor; IEA electronic annotation

Genes annotated directly (2):
- DPYD (dihydropyrimidine dehydrogenase): involved in, IBA; IEA
- ALDH6A1 (aldehyde dehydrogenase 6 family member A1): involved in, IBA; IEA

GO term: thymine catabolic process
The chemical reactions and pathways resulting in the breakdown of thymine, 5-methyluracil, one of the two major pyrimidine bases present (as thymidine) in DNA but not found in RNA other than (as ribothymidine) in transfer RNA, where it is a minor base.
Identifier: GO:0006210
Synonyms: thymine breakdown; thymine catabolism; thymine degradation
Parent terms: is a pyrimidine nucleobase catabolic process; is a thymine metabolic process
